# vacuolar distribution: decreased

Organism: Saccharomyces cerevisiae S288C
Source: Saccharomyces Genome Database phenotype annotations

The localization and placement of vacuoles within a cell or between separating cells.

Genes whose perturbation gives this phenotype (2):
- AVT7 (Avt7p): overexpression, classical genetics, assessed amount of proline in vacuole 2 hrs after 50 mM proline addition PMID:27246536
- AVT3 (Avt3p): overexpression, classical genetics, assessed amount of proline in vacuole 2 hrs after 50 mM proline addition PMID:27246536
